# neutrophil differentiation (GO:0030223)

Organism: Homo sapiens
Source: miEAA, GO Annotations indirect mature

microRNAs (85):
- hsa-miR-3133
- hsa-miR-29c-5p
- hsa-miR-181d-5p
- hsa-miR-107
- hsa-miR-146a-5p
- hsa-miR-607
- hsa-miR-181b-5p
- hsa-miR-148a-3p
- hsa-miR-34c-3p
- hsa-miR-488-3p
- hsa-miR-340-5p
- hsa-miR-4307
- hsa-miR-589-5p
- hsa-miR-7-1-3p
- hsa-miR-19b-3p
- hsa-miR-556-3p
- hsa-miR-383-3p
- hsa-miR-6809-5p
- hsa-miR-3161
- hsa-miR-421
- hsa-miR-5696
- hsa-miR-579-3p
- hsa-miR-4742-3p
- hsa-miR-103a-3p
- hsa-miR-5586-5p
- hsa-miR-144-5p
- hsa-miR-218-5p
- hsa-miR-34b-3p
- hsa-miR-23b-3p
- hsa-miR-7152-5p
- hsa-miR-7153-5p
- hsa-miR-146b-5p
- hsa-miR-6826-3p
- hsa-miR-449a
- hsa-miR-130b-3p
- hsa-miR-6086
- hsa-miR-190a-3p
- hsa-miR-7156-3p
- hsa-miR-24-3p
- hsa-miR-6504-3p
- hsa-miR-3667-3p
- hsa-miR-520h
- hsa-miR-1278
- hsa-miR-4262
- hsa-miR-452-5p
- hsa-miR-27a-3p
- hsa-miR-599
- hsa-miR-377-5p
- hsa-miR-3658
- hsa-miR-193b-3p
- hsa-miR-1301-3p
- hsa-miR-5047
- hsa-miR-4251
- hsa-miR-181c-5p
- hsa-miR-1236-3p
- hsa-miR-6515-3p
- hsa-miR-520g-3p
- hsa-miR-484
- hsa-miR-186-5p
- hsa-miR-603
- hsa-miR-27b-3p
- hsa-miR-664b-3p
- hsa-miR-34a-5p
- hsa-miR-182-5p
- hsa-miR-196a-5p
- hsa-miR-6868-3p
- hsa-miR-3671
- hsa-miR-335-3p
- hsa-miR-101-3p
- hsa-miR-1266-3p
- hsa-miR-4280
- hsa-miR-181a-5p
- hsa-miR-3928-5p
- hsa-miR-6734-3p
- hsa-miR-6866-5p
- hsa-miR-4729
- hsa-miR-410-3p
- hsa-miR-655-5p
- hsa-let-7d-5p
- hsa-let-7b-5p
- hsa-miR-7-2-3p
- hsa-miR-128-3p
- hsa-miR-541-5p
- hsa-miR-5088-5p
- hsa-miR-6806-3p
